GO term: type 1 orexin receptor binding
Species: Gallus gallus
Database: Gene Ontology annotations
Description: Binding to a type 1 orexin receptor.
Identifier: GO:0031771
Synonyms: OX1 orexin receptor binding; type 1 hypocretin receptor binding
Parent terms: is a orexin receptor binding
Aspect: molecular function
Evidence codes: IBA biological aspect of ancestor

Genes annotated directly (1):
- HCRT (hypocretin neuropeptide precursor): enables, IBA
